# MP_ABNORMAL_CELLULAR_HEMOGLOBIN_CONTENT

Organism: Mus musculus
Source: MSigDB 2026.2.Mm, Mammalian Phenotype Ontology

anomaly in the mean of the red blood cell hemoglobin concentration (RBC CH) histogram, which represents the distribution of red blood cells by the amount of hemoglobin present in each individual cell independent of cell volume

Members (10):
- Ank1 (ankyrin 1, erythroid)
- Spta1 (spectrin alpha, erythrocytic 1)
- Tmem14c (transmembrane protein 14C)
- Sptb (spectrin beta, erythrocytic)
- Jak1 (Janus kinase 1)
- Epb41 (erythrocyte membrane protein band 4.1)
- Slc25a37 (solute carrier family 25, member 37)
- Tfr2 (transferrin receptor 2)
- Kel (Kell metallo-endopeptidase)
- Slc11a2 (solute carrier family 11 (proton-coupled divalent metal ion transporters), member 2)

Exact source: MP:0008954
